microRNA set: Irx5
Species: Rattus norvegicus
Database: miEAA, miRTarBase mature

microRNAs (1):
- rno-miR-1-3p
